Organism: Homo sapiens
Source: ChEA3 tissue library, cervix
Content: genes co-expressed with the factor in samples of this tissue

Co-expressed genes (300):
RPL18, POLR2E, PARD6A, RPS5, YJU2, CUEDC2, PPP2R5D, MRPL28, RACK1, TMUB1, EMD, GYS1, HSPBP1, POLR2I, CARM1, RPS11, KPTN, CDC34, RUVBL2, NFKBIL1, THAP4, UBE2M, RNF187, TCF3, PRMT1,
ELOF1, AKT1S1, PPP4C, TBCC, TMCC2, FKBP8, ZNF784, DNAAF5, BCKDK, THAP11, BCAT2, CITED1, ARF5, ZNF837, LRRC73, B4GALT3, EIF3G, MRPL54, MOSPD3, POP7, DBNDD1, PIH1D1, SAMD10, BCL2L12, POLD2,
FIZ1, GDF1, SGTA, SLC25A6, DDX41, ID3, PEX39, WIZ, U2AF2, ARL2, NR1H2, ZNF653, PCGF2, TRIR, UBE2S, RP5-1022E24.6, UBL4A, KCTD5, SLX9, GARIN5A, UBE2I, NUP62, MPG, INTS15, PPP2R1A,
TCEA2, MRPL10, POMGNT2, PEMT, DEDD, PIERCE1, CPTP, BBLN, RNF208, CHCHD6, FBL, PTOV1, PRDX5, SAMD1, ATP5MF-PTCD1, MDH2, SF3B4, MACROD1, DOHH, PRKCG, ZNF777, UBL7, NOC4L, RASGEF1C, ZNF768,
ADISSP, CDC37, ECSIT, JOSD2, RPL29, MRPS18A, PRELID1, ZBTB9, ZNF358, CD2BP2, WDR18, FZD8, R3HCC1, ZNF524, TUFM, CITED2, RNF40, ITPKA, AIP, GRWD1, SF3A2, TUSC2, RTL8C, MRPL12, NPM3,
RPL28, CCDC124, NABP2, CCDC86, TEAD4, MAPKAPK3, PFN1, AC112497.1, SH2B2, EBNA1BP2, NDUFB7, CAPNS1, NT5DC2, EEF2, OPRL1, SPR, DEDD2, ATF5, FOXF2, ZYX, PLK1, COPE, WBP1LP2, PCBD1, ERAL1,
C11orf24, ZNF579, TACO1, SRM, PPP1R14B, TMEM11, CHERP, DKKL1, B4GALT2, PDAP1, PYCR1, PRDX2, PPDPF, ZNF865, ELK1, PRKACA, GTF2F1, PAGR1, MPP2, AAMP, DNASE1L1, DOK4, PPP6R1, VPS72, STBD1,
AGPAT1, RRAS, CTRL, CCDC102A, ZNRF2P1, RPL3, WASF1, ALKBH5, HOXC13, ZNF689, PLIN3, ADRM1, RTL8A, NAXE, MADCAM1, CNOT3, AC068134.10, C1QL1, FAM32A, UBQLN4, LY6K, MRPL4, LHX2, CTDNEP1, TXNL4A,
BTBD2, MRPS12, TXN2, NUDT16L1, IMPDH1, RELA, RPS3, BLOC1S4, SENP3, MEN1, MAP1S, RAVER1, BORCS8-MEF2B, DDA1, C19orf73, GBX2, SPINDOC, SCGB3A2, RPL8, SRRT, AURKAIP1, GSK3A, NACC1, SMARCD1, SSRP1,
SMKR1, TAF6, SCAND1, ARF1, C1orf35, SMARCD2, ZNF580, EIF4EBP1, UBTF, C17orf100, FHL3, RRP9, KDELR1, ALDOA, ECHS1, MESP1, ACD, ENDOG, DMTN, C8orf58, CTU1, SCAF1, CCDC9, TTC9B, AC145212.2,
ZNF48, BCL7B, VEGFB, ASPHD1, ZNF668, NOB1, SRP68, TMIE, DPCD, GNB2, RAB40C, PHETA1, TSC22D4, PRR14, ZCCHC3, MZT2B, PRCC, NME1, MRPS24, PHB1, IP6K1, CFAP184, GIT1, CHRNA4, SLC35A4,
NME2, EEF1G, LSM2, GNMT, PHF13, ECE2, YIPF3, FAU, TFE3, FBXL16, SAE1, RNASEH2A, MRPL37, EMC6, ANKRD24, SPACDR, HYAL3, NTMT1, COA4, PRKAR1B, FBXL14, CDK5R2, SYS1-DBNDD2, CIZ1, RPS2

Transcription factor: ZNF581 (zinc finger protein 581)
